Organism: Homo sapiens
Source: Harmonizome dataset PFOCR Pathway Figure Associations 2024
Set type: pathway
Association: protein-pathway associations extracted from figures in published literature
Measurement: association by literature curation

Genes (58):
- RSAD2 (radical S-adenosyl methionine domain containing 2)
- CCL2 (C-C motif chemokine ligand 2)
- BIRC2 (baculoviral IAP repeat containing 2)
- PCBD1 (pterin-4 alpha-carbinolamine dehydratase 1)
- CCL4 (C-C motif chemokine ligand 4)
- APP (amyloid beta precursor protein)
- CD274 (CD274 molecule)
- SCRG1 (stimulator of chondrogenesis 1)
- CREM (cAMP responsive element modulator)
- BST1 (bone marrow stromal cell antigen 1)
- ACKR4 (atypical chemokine receptor 4)
- GRP (gastrin releasing peptide)
- CD36 (CD36 molecule (CD36 blood group))
- SDC4 (syndecan 4)
- CISH (cytokine inducible SH2 containing protein)
- USP18 (ubiquitin specific peptidase 18)
- IRAK2 (interleukin 1 receptor associated kinase 2)
- NOS2 (nitric oxide synthase 2)
- IRF7 (interferon regulatory factor 7)
- MMP2 (matrix metallopeptidase 2)
- DDX60 (DExD/H-box helicase 60)
- MMP10 (matrix metallopeptidase 10)
- FAM13A (family with sequence similarity 13 member A)
- NFKBIZ (NFKB inhibitor zeta)
- ENTPD4 (ectonucleoside triphosphate diphosphohydrolase 4)
- HBE1 (hemoglobin subunit epsilon 1)
- DUSP1 (dual specificity phosphatase 1)
- TNFRSF11B (TNF receptor superfamily member 11b)
- VDAC1 (voltage dependent anion channel 1)
- CCL19 (C-C motif chemokine ligand 19)
- CD4 (CD4 molecule)
- ZC3H12A (zinc finger CCCH-type containing 12A)
- GGT7 (gamma-glutamyltransferase 7)
- PTGER3 (prostaglandin E receptor 3)
- GSN (gelsolin)
- NCF2 (neutrophil cytosolic factor 2)
- IFNGR2 (interferon gamma receptor 2)
- NFKBIA (NFKB inhibitor alpha)
- IL10 (interleukin 10)
- CXCL6 (C-X-C motif chemokine ligand 6)
- CCL17 (C-C motif chemokine ligand 17)
- TNF (tumor necrosis factor)
- ATF3 (activating transcription factor 3)
- CEBPB (CCAAT enhancer binding protein beta)
- IL13RA2 (interleukin 13 receptor subunit alpha 2)
- MME (membrane metalloendopeptidase)
- PGR (progesterone receptor)
- LAG3 (lymphocyte activating 3)
- NTNG2 (netrin G2)
- PLB1 (phospholipase B1)
- TNFRSF11A (TNF receptor superfamily member 11a)
- PTPN13 (protein tyrosine phosphatase non-receptor type 13)
- OTC (ornithine transcarbamylase)
- BCL11A (BCL11 transcription factor A)
- FABP3 (fatty acid binding protein 3)
- IRF9 (interferon regulatory factor 9)
- LRRC4C (leucine rich repeat containing 4C)
- KIF17 (kinesin family member 17)

Gene list: PMC11123779__F5
Protein–protein gene network in RA-infected ducks (Pathway Figure Optical Character Recognition, )
Study: PMC11123779
Link: https://pfocr.wikipathways.org/figures/PMC11123779__F5.html
